GO term: negative regulation of lymphoid progenitor cell differentiation
Species: Mus musculus
Database: Gene Ontology annotations
Description: Any process that stops, prevents or reduces the frequency, rate or extent of lymphoid progenitor cell differentiation.
Identifier: GO:1905457
Synonyms: down regulation of lymphoid progenitor cell differentiation; down-regulation of lymphoid progenitor cell differentiation; downregulation of lymphoid progenitor cell differentiation
Parent terms: is a negative regulation of hematopoietic progenitor cell differentiation; is a regulation of lymphoid progenitor cell differentiation
Regulates: negatively regulates lymphoid progenitor cell differentiation
Child terms with annotated genes: negative regulation of pro-B cell differentiation (3)
Aspect: biological process
Evidence codes: IMP mutant phenotype

Genes annotated directly (1):
- Pcid2 (PCI domain containing 2): involved in, IMP PMID:29138493

Further genes annotated to more specific terms (3):
- Hes1 (hes family bHLH transcription factor 1)
- Hes5 (hes family bHLH transcription factor 5)
- Notch1 (notch 1)
